Organism: Xenopus laevis
Source: Alliance of Genome Resources disease annotations
Evidence codes: IEA electronic annotation

Associated genes (10):
- ak1.L (adenylate kinase 1 L homeolog): implicated via orthology, IEA based on AK1 (Hsa)
- ak1.S (adenylate kinase 1 S homeolog): implicated via orthology, IEA based on AK1 (Hsa)
- g6pd.L (glucose-6-phosphate dehydrogenase L homeolog): implicated via orthology, IEA based on G6PD (Hsa)
- g6pd.S (glucose-6-phosphate dehydrogenase S homeolog): implicated via orthology, IEA based on G6PD (Hsa)
- gpi.L (glucose-6-phosphate isomerase L homeolog): implicated via orthology, IEA based on GPI (Hsa)
- gpi.S (glucose-6-phosphate isomerase S homeolog): implicated via orthology, IEA based on GPI (Hsa)
- hk1.L (hexokinase 1 L homeolog): implicated via orthology, IEA based on HK1 (Hsa)
- hk1.S (hexokinase 1 S homeolog): implicated via orthology, IEA based on HK1 (Hsa)
- pklr.L (pyruvate kinase L/R L homeolog): implicated via orthology, IEA based on PKLR (Hsa)
- pklr.S (pyruvate kinase L/R S homeolog): implicated via orthology, IEA based on PKLR (Hsa)

Further genes annotated to more specific terms (13):
- gata1.L (GATA binding protein 1 L homeolog)
- gata1.S (GATA binding protein 1 S homeolog)
- gclc.L (glutamate-cysteine ligase, catalytic subunit L homeolog)
- gclc.S (glutamate-cysteine ligase, catalytic subunit S homeolog)
- gsr.L (glutathione reductase L homeolog)
- gss.L (glutathione synthetase L homeolog)
- hba1.L (hemoglobin subunit alpha 1 L homeolog)
- hba1.S (hemoglobin subunit alpha 1 S homeolog)
- hba2.L (hemoglobin subunit alpha 2 L homeolog)
- hba2.S (hemoglobin subunit alpha 2 S homeolog)
- nt5c3a.L (5'-nucleotidase, cytosolic IIIA L homeolog)
- tpi1.L (triosephosphate isomerase 1 L homeolog)
- tpi1.S (triosephosphate isomerase 1 S homeolog)

Disease: congenital nonspherocytic hemolytic anemia
Any one of a group of congenital hemolytic anemias in which there is no abnormal hemoglobin or spherocytosis and in which there is a defect of glycolysis in the erythrocyte. Common causes include deficiencies in GLUCOSE-6-PHOSPHATE ISOMERASE; PYRUVATE KINASE; and GLUCOSE-6-PHOSPHATE DEHYDROGENASE.
Identifier: DOID:2861
Synonyms: chronic nonspherocytic hemolytic anemia; CNSHA; congenital nonspherocytic hemolytic anaemia; hereditary nonspherocytic hemolytic anaemia; hereditary nonspherocytic hemolytic anemia; HNSHA
Parent terms: is a congenital hemolytic anemia
Child terms with annotated genes: triosephosphate isomerase deficiency (2); congenital nonspherocytic hemolytic anemia 1 (2); congenital nonspherocytic hemolytic anemia 3 (2); congenital nonspherocytic hemolytic anemia 4 (2); congenital nonspherocytic hemolytic anemia 5 (2); congenital nonspherocytic hemolytic anemia 8 (1); congenital nonspherocytic hemolytic anemia 9 (2); congenital nonspherocytic hemolytic anemia 10 (1); congenital nonspherocytic hemolytic anemia 2 (2); Heinz body anemia (5); congenital nonspherocytic hemolytic anemia 7 (2); congenital nonspherocytic hemolytic anemia 6 (1)
